Organism: Caenorhabditis elegans
Source: WormBase anatomy annotations

Genes expressed here (3):
- egl-18 (Putative transcription factor egl-18): WBPaper00004833
- hcp-3 (Histone H3-like centromeric protein hcp-3): uncertain, WBPaper00005281
- elt-6 (Transcription factor elt-6): WBPaper00004833

Structure: ABalpappaapp
embryonic cell
Identifier: WBbt:0006068
Parent terms: is a apoptotic cell; is a embryonic cell
